CUX2 (cut like homeobox 2)
Homo sapiens, ChEA3 tissue library, brain

Content: genes co-expressed with the factor in samples of this tissue

Co-expressed genes (300):
RIMBP2, UNC13A, SCN3B, CBLN2, STUM, SEPTIN3, ATCAY, MGAT5B, ELFN2, DLGAP3, LMTK3, KIF3C, SEPTIN5, CACNB1, CELF5, RAB6B, SHISA7, BRINP2, RIMS3, TSPOAP1, ADGRB2, CRACDL, TESPA1, PPFIA3, PDE2A,
ADGRL1, MAPT, MPPED1, DIRAS1, NPTXR, RAPGEFL1, SPTBN2, SYT7, OLFM1, JPH4, NGEF, NCAM1, CDK5R2, KIF1A, ENC1, SV2A, CALM3, STX1A, TTBK1, EXTL1, SYT13, PDZD4, SYT5, JPH3, BRSK1,
RUNDC3A, LMO4, ABR, RIMS4, NMNAT2, CACNG3, ADCY1, DOCK3, DDN, BSN, CDK5R1, DLGAP1, CEP170B, PPP2R2C, NYAP1, MAST1, DLG4, PHF24, GNAO1, HECTD4, PITPNM2, PRRC2B, RBFOX1, RAB11FIP4, PSD,
PNMA8B, PI4KA, IQSEC1, CACNA1B, SULT4A1, CTIF, C11orf87, CAMK2A, SYP, KIF5C, MAP3K10, CACNA1I, WNK2, NCS1, KCNH3, DGKZ, RAB3A, RP3-403A15.5, SHANK1, ARHGEF4, SVOP, ANKRD24, CELF3, FBXO41, SNPH,
CLSTN1, B3GAT1, ICAM5, CAMKK1, ATP6V0A1, C1orf115, EPB41L1, CCDC85A, MEF2C, EPHB6, SHISAL1, LHFPL4, ATP2B2, SERPINI1, MADD, CTNND2, PITPNM3, HSPA12A, GNB1, RTN1, PALM, AP3B2, NSG2, KIF5A, KLC1,
SCAMP5, PPP3CB, CHRM1, YWHAG, LRTM2, VSTM2L, SYNPO, KIF21B, ASTN1, DCTN1, SGSM2, KCNB1, PIP4K2B, PRKCE, CABP1, INA, BASP1, ADGRB1, DUSP8, SPTAN1, NAP1L5, LINGO1, RTN4RL1, CACNA1C, NPM2,
APC2, CHN1, PIP5K1C, CAMK1D, SYNGAP1, CHRNB2, NEURL1, GIT1, KNDC1, ABCA3, RAB15, KIAA1549L, YWHAH, GDI1, ADAMTS10, TMEM179, VIPR1, KALRN, ATP2A2, PNCK, DNM1, ATP1A3, RASGRF1, EVL, CAMK2N1,
PNMA3, PRKCB, CELF4, PTPN5, SATB2, KCNQ2, GRIN1, KCNAB2, SLC6A17, KCNJ4, GABBR2, GPR45, FBXL16, MPRIP, CLSTN3, PCDH1, MAPRE3, UNC5A, PPP1R9B, ATP9A, PRKAR1B, ARHGEF9, LRFN5, SLC60A1, RPH3A,
CAMSAP3, STXBP1, ATXN7L3, AJAP1, KCNH1, APBA1, FAM131B, GPR26, DCLK1, PLXNA4, NRGN, DMTN, CX3CL1, ABLIM2, THY1, ATP2B3, RUSC2, KCNJ9, GRIK5, SGIP1, HLF, APBA2, KCNH5, KCNC2, TMEM151B,
CHD3, VSTM2A, EVI5L, KCNQ5, CTNNA2, GPRIN1, ASIC2, BRINP1, CNNM1, INPP4A, HPCAL4, MAPK8IP1, CLIP3, HPCA, HS6ST3, HDAC5, SLC8A2, PRKCG, SYN2, SPTBN4, PDXP, RCAN2, AGAP2, SLC22A17, SLC1A1,
HIVEP2, PTPRN, MAP1A, JAKMIP1, UCHL1, GABARAPL1, FRY, IQSEC2, SHANK2, C1orf216, KCNF1, DLGAP2, GABBR1, NDFIP1, STX1B, TMEM132D, RGS4, ARNT2, RAP1GAP2, CLIP2, HRH2, CACNG8, BEGAIN, ARF3, EEF1A2,
PACSIN1, MGAT3, C14orf132, ACTL6B, VSNL1, MEF2D, PNMA8A, PAK1, SYNGR3, GABRG2, PGBD5, ITPKA, SYNGR1, ZNF365, NSMF, RTN4, SLC17A7, SNX32, SNAP91, MAPK8IP3, KCNIP3, FAM163B, SYT1, KIF1B, KCNS2
